Organism: Mus musculus
Source: MSigDB 2026.2.Mm, GO biological process

Members (20):
Tk1, Tymp, Cda, Upb1, Rrm2, Upp1, Nt5m, Nt5c3, Rrm1, Nt5c, Shmt1, Nme3, Dut, Dctd, Nme1, Upp2, Dpyd, Dpys, Nme2, Tyms

Set: GOBP_PYRIMIDINE_DEOXYRIBONUCLEOSIDE_MONOPHOSPHATE_METABOLIC_PROCESS
pyrimidine deoxyribonucleoside monophosphate metabolic process
Exact source: GO:0009176
